Relations of Homo sapiens CNNM1 in curated interaction databases, through Pathway Commons

CNNM1 interacts with ADGRE4P (BioGRID) [PMID 33961781]; ARL15 (IntAct/BioGRID) [PMID 28514442, 33961781]; ASIC4 (IntAct/BioGRID) [PMID 28514442, 33961781]; B4GAT1 (IntAct/BioGRID) [PMID 28514442]; BRICD5 (BioGRID) [PMID 33961781]; BTNL8 (IntAct/BioGRID) [PMID 26186194, 28514442, 33961781]; CD3D (BioGRID) [PMID 33961781]; CHRNA3 (IntAct/BioGRID) [PMID 28514442, 33961781]; CHRNB2 (BioGRID) [PMID 33961781]; CHRNB4 (BioGRID) [PMID 33961781]; CHRND (IntAct/BioGRID) [PMID 28514442, 33961781]; CHRNE (BioGRID) [PMID 33961781]; DIPK1A (BioGRID) [PMID 33961781]; FCER1A (BioGRID) [PMID 33961781]; FDFT1 (IntAct/BioGRID) [PMID 28514442, 33961781]; FUT3 (IntAct/BioGRID) [PMID 28514442, 33961781]; GABRE (IntAct/BioGRID) [PMID 26186194, 28514442]; GALNT10 (BioGRID) [PMID 33961781]; GCNT4 (BioGRID) [PMID 33961781]; GFRA3 (BioGRID) [PMID 33961781]; GLRA2 (IntAct/BioGRID) [PMID 26186194, 28514442, 33961781]; GPR21 (IntAct/BioGRID) [PMID 28514442, 33961781]; GPR88 (BioGRID) [PMID 33961781]; HFE (BioGRID) [PMID 33961781]; HLA-C (IntAct/BioGRID) [PMID 26186194, 28514442, 33961781].
CNNM1 interacts with HLA-DRA (BioGRID) [PMID 33961781]; HLA-DRB1 (IntAct/BioGRID) [PMID 28514442, 33961781]; HLA-DRB3 (BioGRID) [PMID 33961781]; HLA-E (IntAct/BioGRID) [PMID 26186194, 28514442, 33961781]; HSF2BP (IntAct/BioGRID) [PMID 32296183]; HTR3A (IntAct/BioGRID) [PMID 28514442, 33961781]; KCNMB3 (BioGRID) [PMID 33961781]; KIR2DS3 (BioGRID) [PMID 33961781]; KLRC2 (BioGRID) [PMID 33961781]; MYC (BIND) [PMID 12808131]; NKAIN1 (BioGRID) [PMID 33961781]; PCDHA12 (IntAct/BioGRID) [PMID 28514442, 33961781]; PCDHA4 (IntAct/BioGRID) [PMID 28514442, 33961781]; PON2 (IntAct/BioGRID) [PMID 28514442, 33961781]; PTCH1 (IntAct/BioGRID) [PMID 26186194, 28514442, 33961781]; PTP4A1 (IntAct/BioGRID) [PMID 27880917, 28330616, 32296183, 33961781]; PTP4A2 (IntAct/BioGRID) [PMID 28330616, 28514442, 32296183, 33961781]; RNF149 (BioGRID) [PMID 33961781]; RYK (BioGRID) [PMID 33961781]; SCGB1D4 (IntAct/BioGRID) [PMID 28514442, 33961781]; SCN4A (BioGRID) [PMID 33961781]; SIDT2 (BioGRID) [PMID 33961781]; SLC22A15 (BioGRID) [PMID 33961781]; SLC22A2 (BioGRID) [PMID 33961781]; TCTN2 (IntAct/BioGRID) [PMID 28514442, 33961781].
CNNM1 interacts with TMED6 (IntAct/BioGRID) [PMID 28514442]; TMEM30A (IntAct/BioGRID) [PMID 28514442, 33961781]; TSPAN16 (BioGRID) [PMID 33961781]; TTYH1 (BioGRID) [PMID 33961781]; ZDHHC12 (BioGRID) [PMID 33961781].